semaphorin-plexin signaling pathway
Homo sapiens, Harmonizome dataset GO Biological Process Annotations 2025

A series of molecular signals generated as a consequence of a semaphorin receptor (composed of a plexin and a neurophilin) binding to a semaphorin ligand. (Gene Ontology, GO_0071526)

Link: http://amigo.geneontology.org/amigo/term/GO:0071526
Set type: biological process
Association: gene-biological process associations from curated gene annotations
Measurement: association by literature curation

Genes (40):
- ARHGDIA (Rho GDP dissociation inhibitor alpha)
- ERBB2 (erb-b2 receptor tyrosine kinase 2)
- FARP2 (FERM, ARH/RhoGEF and pleckstrin domain protein 2)
- FLNA (filamin A)
- NRP1 (neuropilin 1)
- NRP2 (neuropilin 2)
- PLXNA1 (plexin A1)
- PLXNA2 (plexin A2)
- PLXNA3 (plexin A3)
- PLXNA4 (plexin A4)
- PLXNB1 (plexin B1)
- PLXNB2 (plexin B2)
- PLXNB3 (plexin B3)
- PLXNC1 (plexin C1)
- PLXND1 (plexin D1)
- RHOA (ras homolog family member A)
- RNASE1 (ribonuclease A family member 1, pancreatic)
- SEMA3A (semaphorin 3A)
- SEMA3B (semaphorin 3B)
- SEMA3C (semaphorin 3C)
- SEMA3D (semaphorin 3D)
- SEMA3E (semaphorin 3E)
- SEMA3F (semaphorin 3F)
- SEMA3G (semaphorin 3G)
- SEMA4A (semaphorin 4A)
- SEMA4B (semaphorin 4B)
- SEMA4C (semaphorin 4C)
- SEMA4D (semaphorin 4D)
- SEMA4F (ssemaphorin 4F)
- SEMA4G (semaphorin 4G)
- SEMA5A (semaphorin 5A)
- SEMA5B (semaphorin 5B)
- SEMA6A (semaphorin 6A)
- SEMA6B (semaphorin 6B)
- SEMA6C (semaphorin 6C)
- SEMA6D (semaphorin 6D)
- SEMA7A (semaphorin 7A (JohnMiltonHagen blood group))
- SH3BP1 (SH3 domain binding protein 1)
- SLTM (SAFB like transcription modulator)
- TYROBP (transmembrane immune signaling adaptor TYROBP)
